Organism: Xenopus laevis
Source: Alliance of Genome Resources disease annotations
Evidence codes: IEA electronic annotation

Associated genes (2):
- ctps1.L (CTP synthase 1 L homeolog): implicated via orthology, IEA based on CTPS1 (Hsa)
- ctps1.S (CTP synthase 1 S homeolog): implicated via orthology, IEA based on CTPS1 (Hsa)

Disease: immunodeficiency 24
A severe combined immunodeficiency characterized by impaired proliferation of activated T and B cells in response to antigen receptor-mediated activation that has material basis in homozygous or compound heterozygous mutation in the CTPS1 gene on chromosome 1p34.2.
Identifier: DOID:0111938
Synonyms: COMBINED IMMUNODEFICIENCY DUE TO CTPS1 DEFICIENCY; CTPS1-RELATED CONDITION; IMD24; SCID due to CTPS1 deficiency; severe combined immunodeficiency due to CTPS1 deficiency
Parent terms: is a autosomal recessive disease; is a severe combined immunodeficiency
